GO term: 7S RNA binding
Species: Xenopus laevis
Database: Gene Ontology annotations
Description: Binding to a 7S RNA, the RNA component of the signal recognition particle (SRP).
Identifier: GO:0008312
Parent terms: is a RNA binding
Aspect: molecular function
Evidence codes: IEA electronic annotation

Genes annotated directly: enables, IEA (11):
srp14.L, srp14.S, srp19.L, srp19.S, srp54.L, srp54.S, srp68.L, srp68.S, srp72.S, srp9.L, srp9.S
